# 4-vinyl-1-cyclohexene dioxide

Organism: Homo sapiens
Source: Harmonizome dataset CTD Gene-Chemical Interactions
Set type: chemical
Association: gene-chemical associations by manual literature curation
Measurement: association by literature curation

Genes (7):
- AMH (anti-Mullerian hormone)
- CASP2 (caspase 2)
- CASP3 (caspase 3)
- CYP2E1 (cytochrome P450 family 2 subfamily E member 1)
- EPHX1 (epoxide hydrolase 1)
- GSTP1 (glutathione S-transferase pi 1)
- PCNA (proliferating cell nuclear antigen)

Link: http://ctdbase.org/detail.go?type=chem&acc=C012606
